Alcohol Related Birth Defect
Homo sapiens, Harmonizome dataset DisGeNET Gene-Disease Associations

Link: https://www.disgenet.org/browser/0/1/0/C3146244
Set type: disease
Association: gene-disease associations curated from genetic association studies
Measurement: genetic association by data aggregation from genome-wide association and other genetic association studies

Genes (8):
- CAT (catalase)
- RPS6KA1 (ribosomal protein S6 kinase A1)
- ANK3 (ankyrin 3)
- NTRK2 (neurotrophic receptor tyrosine kinase 2)
- ADH1B (alcohol dehydrogenase 1B (class I), beta polypeptide)
- NOS1 (nitric oxide synthase 1)
- BPIFA1 (BPI fold containing family A member 1)
- AKR1A1 (aldo-keto reductase family 1 member A1)
